Organism: Caenorhabditis elegans
Source: Alliance of Genome Resources disease annotations
Evidence codes: IEA electronic annotation; IMP mutant phenotype

Associated genes (5):
- mce-1 (Methylmalonyl-CoA epimerase, mitochondrial): implicated, IMP (ok243) PMID:16843692
- mmaa-1: implicated, IMP PMID:16843692
- mmab-1 (Corrinoid adenosyltransferase MMAB): implicated, IMP PMID:16843692
- mmad-1: implicated via orthology, IEA based on MMADHC (Hsa)
- mmcm-1 (putative methylmalonyl-CoA mutase, mitochondrial): implicated, IMP (ok1637) PMID:16843692 | implicated via orthology, IEA based on mmut (Dre)

Further genes annotated to more specific terms (5):
- lrx-1 (LRP X(cross)-hybridizing)
- hcf-1 (Host cell factor homolog hcf-1)
- prdx-2 (Peroxiredoxin prdx-2)
- cblc-1 (MMACHC-like protein)
- metr-1 (putative methionine synthase)

Disease: methylmalonic acidemia
An organic acidemia that involves an accumulation of methylmalonic acid in the blood.
Identifier: DOID:14749
Synonyms: isolated methylmalonic acidemia; methylmalonic aciduria; methylmalonicaciduria due to methylmalonic CoA mutase deficiency
Parent terms: is a organic acidemia
Child terms with annotated genes: methylmalonic aciduria due to methylmalonyl-CoA mutase deficiency (1); methylmalonic acidemia due to transcobalamin receptor defect (1); methylmalonic acidemia cblA type (1); methylmalonic acidemia cblB type (1); Methylmalonic Aciduria and Homocystinuria (5)
